Organism: Homo sapiens
Source: Harmonizome dataset GO Biological Process Annotations 2015
Set type: biological process

Genes (44):
- HLA-E (major histocompatibility complex, class I, E)
- PVR (PVR cell adhesion molecule)
- CRTAM (cytotoxic and regulatory T cell molecule)
- HLA-G (major histocompatibility complex, class I, G)
- F2RL1 (F2R like trypsin receptor 1)
- NCR1 (natural cytotoxicity triggering receptor 1)
- ICAM1 (intercellular adhesion molecule 1)
- AP1G1 (adaptor related protein complex 1 subunit gamma 1)
- CD226 (CD226 molecule)
- SERPINB4 (serpin family B member 4)
- IL12B (interleukin 12B)
- CCL2 (C-C motif chemokine ligand 2)
- STAT5A (signal transducer and activator of transcription 5A)
- PTPRC (protein tyrosine phosphatase receptor type C)
- LAG3 (lymphocyte activating 3)
- NCR3 (natural cytotoxicity triggering receptor 3)
- NOS2 (nitric oxide synthase 2)
- FADD (Fas associated via death domain)
- STX7 (syntaxin 7)
- PIK3R6 (phosphoinositide-3-kinase regulatory subunit 6)
- LAMP1 (lysosome associated membrane protein 1)
- STAT5B (signal transducer and activator of transcription 5B)
- XCL1 (X-C motif chemokine ligand 1)
- MR1 (major histocompatibility complex, class I-related)
- IL7R (interleukin 7 receptor)
- IL23A (interleukin 23 subunit alpha)
- IL21 (interleukin 21)
- SERPINB9 (serpin family B member 9)
- IL12A (interleukin 12A)
- RIPK3 (receptor interacting serine/threonine kinase 3)
- HLA-F (major histocompatibility complex, class I, F)
- CADM1 (cell adhesion molecule 1)
- P2RX7 (purinergic receptor P2X 7)
- PPP3CB (protein phosphatase 3 catalytic subunit beta)
- NECTIN2 (nectin cell adhesion molecule 2)
- AZGP1 (alpha-2-glycoprotein 1, zinc-binding)
- IL23R (interleukin 23 receptor)
- MICA (MHC class I polypeptide-related sequence A)
- IL12RB1 (interleukin 12 receptor subunit beta 1)
- ARRB2 (arrestin beta 2)
- HFE (homeostatic iron regulator)
- LILRB1 (leukocyte immunoglobulin like receptor B1)
- B2M (beta-2-microglobulin)
- SH2D1A (SH2 domain containing 1A)

Set: regulation of leukocyte mediated cytotoxicity
Any process that modulates the frequency, rate, or extent of leukocyte mediated cytotoxicity. (Gene Ontology, GO_0001910)
Link: http://amigo.geneontology.org/amigo/term/GO:0001910
